Organism: Homo sapiens
Source: miEAA, miRTarBase mature

microRNAs (13):
hsa-miR-181d-5p, hsa-miR-30a-5p, hsa-miR-106b-5p, hsa-miR-20b-5p, hsa-miR-519d-3p, hsa-miR-30d-5p, hsa-miR-20a-5p, hsa-miR-30c-5p, hsa-miR-30e-5p, hsa-miR-17-5p, hsa-miR-409-3p, hsa-miR-30b-5p, hsa-miR-93-5p

microRNA set: GAB1
